GO term: phagophore
Species: Macaca mulatta
Database: Gene Ontology annotations
Description: A disk-like structure that expands, rounds up into a cup-shaped structure, and eventually closes around its cargo (for example cytoplasmic components) to become an autophagosome or Cvt vesicle.
Identifier: GO:0061908
Parent terms: is a cellular anatomical structure; part of cytoplasm
Aspect: cellular component
Evidence codes: IBA biological aspect of ancestor

Genes annotated directly (3):
- ATG2A (autophagy related 2A): is active in, IBA
- ATG5 (autophagy related 5): is active in, IBA
- ATG2B (autophagy related 2B): is active in, IBA
